# PMC3500769-srep00875-s3.xls-PAX2-Time 0 PAX2

Organism: Homo sapiens
Source: Enrichr library Rummagene transcription factors
Set type: gene sets mined from supplementary tables of open-access papers
Resource: https://rummagene.com/

Genes (299):
ACP6, AMPD1, ANKRD11, ANP32E, AP4B1, AP4E1, APPBP2, ARFGEF2, ARL4D, ARNT, ARRB1, ATOSA, ATP1A1, ATP4A, ATP8B4, ATP9A, AXDND1, BATF, BCAS1, BCAS2, BCAS3, BCL2L1, BCL2L10, BCL2L15, BMP7,
BRINP3, BRIP1, BTBD7, CA4, CACNA1C, CASQ2, CCN1, CD160, CD1D, CDC27, CDC50B, CDH13, CDH26, CDYL2, CEP128, CEP350, CHCT1, CHD6, CHEK2, CLMN, CLTC, CNOT2, COP1, CPSF6, CRNN,
CSDE1, CSRP1, CTCFL, CYP19A1, CYP24A1, DCC, DCLRE1B, DEFB118, DENND2C, DGCR6, DGCR6L, DHX32, DHX40, DMXL2, DNM3, DOK5, DPF3, DRC4, DTWD1, DUSP15, EEIG2, EFCAB3, ESD, EXD2, EYA2,
FAM163A, FAM227B, FANK1, FCHSD2, FLG2, FOS, FOXA1, FSHB, FUT8, GABPB2, GALC, GDPD4, GJA5, GLDN, GNAS, GNB5, GON7, GPATCH2, GPHN, HAO1, HCK, HDC, HEATR6, HFM1, HIF1A,
HIPK1, HMCN1, HMGCS2, HRNR, HSPA2, HTR2A, HYDIN, ID1, IER5, IL19, INTS2, KCND3, KCNJ12, KCNJ18, KCNJ4, KCNK13, KLHL20, KRT18, LCOR, LDHAL6A, LDHAL6B, LEMD3, LEO1, LIMA1, LRCH1,
LRFN5, LRRC42, LRRC49, LRRN2, LUZP2, LYSMD2, MAB21L3, MACROD2, MAGI3, MAPK6, MBIP, MBTPS1, MED13, MED6, MIMS2, MIPOL1, MLYCD, MNAT1, MPHOSPH6, MRPL48, MTIF3, MYO5A, MYO5C, MYOM1, NAV1,
NCOA3, NEK7, NEK9, NELFCD, NGF, NHLH2, NIBAN1, NLE1, NOTCH2, NPEPL1, NRAS, NRXN3, NTNG1, NUCKS1, NUFIP1, NUMB, OAZ3, OLFML3, ONECUT1, PAPPA2, PARD6B, PARN, PCK1, PDE3A, PDE4DIP,
PECAM1, PEX11B, PFDN4, PHACTR3, PHLDA3, PHTF1, PKD1L2, PLCG1, PLCG2, PLEKHB1, PLEKHO1, PMEPA1, POLR3C, PPM1D, PPM1E, PPP2R5E, PRDM15, PRELID3B, PREX1, PRKAB2, PRKCH, PRMT6, PRR13, PTPN22, PTPRC,
PTPRT, PTRH2, RAB22A, RAD51B, RAD51C, RAE1, RALGAPA1, RBM38, REG4, RELT, RGS6, RIPOR3, RNF115, RO60, RPS6KB1, RSBN1, RTEL1, S100A10, S100A11, SCG3, SEC22B, SEL1L, SERPINA9, SERPINC1, SETDB1,
SF3B4, SHCBP1L, SIKE1, SKA2, SLC22A15, SLC25A21, SLC25A24, SLC25A44, SLC27A2, SMG8, SNRPE, SPO11, SPTLC2, SRGAP1, STX16, STX6, SULF2, SYCP1, SYNE2, SYT6, TAFA2, TARS2, TBX2, TBX4, TEX14,
TEX2, TFAP2C, TGFB2, THEM4, TIPE3, TLK2, TMOD2, TMOD3, TMX4, TOP1, TPR, TPX2, TRIM33, TRIM37, TRMT1L, TRPM7, TSC22D1, TSG101, TSHB, TSHZ2, TSPAN2, TTC6, TTLL5, TTLL9, TUBD1,
UEVLD, USP14, USP15, USP32, USP50, USP6, USP8, UVRAG, VAC14, VANGL1, VAPB, VASH1, VAV3, VMP1, WDR72, WDR74, WWOX, XPR1, ZBP1, ZDHHC7, ZFP64, ZHX3, ZMYND8, ZNF217

Study: PMC3500769
